Organism: Homo sapiens
Source: Enrichr library Rare Diseases AutoRIF Gene Lists
Set type: genes associated with a disease
Resource: https://amp.pharm.mssm.edu/geneshot/

Genes (130):
- ABCC8 (ATP binding cassette subfamily C member 8)
- ABO (ABO, alpha 1-3-N-acetylgalactosaminyltransferase and alpha 1-3-galactosyltransferase)
- ACE (angiotensin I converting enzyme)
- ADA (adenosine deaminase)
- ADM (adrenomedullin)
- ADNP (activity dependent neuroprotector homeobox)
- AGA (aspartylglucosaminidase)
- AHR (aryl hydrocarbon receptor)
- ANG (angiogenin)
- AP4B1 (adaptor related protein complex 4 subunit beta 1)
- AP4E1 (adaptor related protein complex 4 subunit epsilon 1)
- AP4M1 (adaptor related protein complex 4 subunit mu 1)
- AP4S1 (adaptor related protein complex 4 subunit sigma 1)
- APOE (apolipoprotein E)
- APP (amyloid beta precursor protein)
- AQP4 (aquaporin 4)
- ARC (activity regulated cytoskeleton associated protein)
- ARG1 (arginase 1)
- ARPIN (actin related protein 2/3 complex inhibitor)
- ASL (argininosuccinate lyase)
- BAD (BCL2 associated agonist of cell death)
- BAX (BCL2 associated X, apoptosis regulator)
- BCR (BCR activator of RhoGEF and GTPase)
- BDNF (brain derived neurotrophic factor)
- C2 (complement C2)
- C3 (complement C3)
- C5 (complement C5)
- C7 (complement C7)
- CA1 (carbonic anhydrase 1)
- CAPS (calcyphosine)
- CARS1 (cysteinyl-tRNA synthetase 1)
- CASP3 (caspase 3)
- CAST (calpastatin)
- CBS (cystathionine beta-synthase)
- CD14 (CD14 molecule)
- CD34 (CD34 molecule)
- CD4 (CD4 molecule)
- CD68 (CD68 molecule)
- CFP (complement factor properdin)
- CGA (glycoprotein hormones, alpha polypeptide)
- CHAT (choline O-acetyltransferase)
- CHIA (chitinase acidic)
- CIC (capicua transcriptional repressor)
- CIT (citron rho-interacting serine/threonine kinase)
- COIL (coilin)
- COL4A1 (collagen type IV alpha 1 chain)
- CPQ (carboxypeptidase Q)
- CPVL (carboxypeptidase vitellogenic like)
- CRP (C-reactive protein)
- DCD (dermcidin)
- DMD (dystrophin)
- DPT (dermatopontin)
- EBP (EBP cholestenol delta-isomerase)
- EDA (ectodysplasin A)
- EFS (embryonal Fyn-associated substrate)
- EMD (emerin)
- EPO (erythropoietin)
- ERAS (ES cell expressed Ras)
- F2 (coagulation factor II, thrombin)
- FES (FES proto-oncogene, tyrosine kinase)
- FGR (FGR proto-oncogene, Src family tyrosine kinase)
- FRY (FRY microtubule binding protein)
- GALE (UDP-galactose-4-epimerase)
- GAN (gigaxonin)
- GFAP (glial fibrillary acidic protein)
- GPI (glucose-6-phosphate isomerase)
- HAL (histidine ammonia-lyase)
- HP (haptoglobin)
- ICAM1 (intercellular adhesion molecule 1)
- IK (IK cytokine)
- IL10 (interleukin 10)
- IL6 (interleukin 6)
- INHA (inhibin subunit alpha)
- KANK1 (KN motif and ankyrin repeat domains 1)
- KCNJ11 (potassium inwardly rectifying channel subfamily J member 11)
- KIN (Kin17 DNA and RNA binding protein)
- KIT (KIT proto-oncogene, receptor tyrosine kinase)
- KY (kyphoscoliosis peptidase)
- LARS1 (leucyl-tRNA synthetase 1)
- LPA (lipoprotein(a))
- LSS (lanosterol synthase)
- MAG (myelin associated glycoprotein)
- MAK (male germ cell associated kinase)
- MAL (mal, T cell differentiation protein (MAL blood group))
- MALL (mal, T cell differentiation protein like)
- MAPT (microtubule associated protein tau)
- MARCO (macrophage receptor with collagenous structure)
- MBP (myelin basic protein)
- MCC (MCC regulator of Wnt signaling pathway)
- MIP (major intrinsic protein of lens fiber)
- MKI67 (marker of proliferation Ki-67)
- MOS (MOS proto-oncogene, serine/threonine kinase)
- MPST (mercaptopyruvate sulfurtransferase)
- MSC (musculin)
- MSN (moesin)
- MTHFR (methylenetetrahydrofolate reductase)
- MTOR (mechanistic target of rapamycin kinase)
- MVD (mevalonate diphosphate decarboxylase)
- NMS (neuromedin S)
- NSF (N-ethylmaleimide sensitive factor, vesicle fusing ATPase)
- NUCLEOLIN (nucleolin multifunctional protein)
- OLIG2 (oligodendrocyte transcription factor 2)
- PALM (paralemmin)
- PDF (peptide deformylase, mitochondrial)
- PLP1 (proteolipid protein 1)
- POLE (DNA polymerase epsilon, catalytic subunit)
- PQBP1 (polyglutamine binding protein 1)
- PRKN (parkin RBR E3 ubiquitin protein ligase)
- PTH (parathyroid hormone)
- PTS (6-pyruvoyltetrahydropterin synthase)
- RAN (RAN, member RAS oncogene family)
- REN (renin)
- RHO (rhodopsin)
- RPE (ribulose-5-phosphate-3-epimerase)
- SCD (stearoyl-CoA desaturase)
- SMS (spermine synthase)
- SRC (SRC proto-oncogene, non-receptor tyrosine kinase)
- SRI (sorcin)
- SRM (spermidine synthase)
- STAM (signal transducing adaptor molecule)
- STAR (steroidogenic acute regulatory protein)
- STS (steroid sulfatase)
- TG (thyroglobulin)
- TLE5 (TLE family member 5, transcriptional modulator)
- TLR4 (toll like receptor 4)
- TNF (tumor necrosis factor)
- TRIO (trio Rho guanine nucleotide exchange factor)
- TTPA (alpha tocopherol transfer protein)
- UBC (ubiquitin C)
- VIP (vasoactive intestinal peptide)

Set: Cerebral palsy athetoid
